Organism: Homo sapiens
Source: miEAA, miRWalk GO mature

microRNAs (31):
hsa-let-7b-5p, hsa-miR-1-3p, hsa-miR-124-3p, hsa-miR-130b-5p, hsa-miR-140-5p, hsa-miR-148b-3p, hsa-miR-149-5p, hsa-miR-150-5p, hsa-miR-155-5p, hsa-miR-181a-5p, hsa-miR-181b-5p, hsa-miR-181d-5p, hsa-miR-182-5p, hsa-miR-193b-3p, hsa-miR-194-5p, hsa-miR-199a-5p, hsa-miR-200b-3p, hsa-miR-200c-3p, hsa-miR-23b-3p, hsa-miR-25-3p, hsa-miR-26b-5p, hsa-miR-30a-3p, hsa-miR-30c-5p, hsa-miR-335-5p, hsa-miR-374a-5p,
hsa-miR-429, hsa-miR-615-3p, hsa-miR-877-5p, hsa-miR-9-5p, hsa-miR-92a-3p, hsa-miR-98-5p

microRNA set: GO0060298 positive regulation of sarcomere organization
